GeneRIF Biological Term Annotations
Organism: Homo sapiens
Source: Harmonizome
Statements describing functions of genes distilled from biomedical publications

## dip2a
DIP2 disco-interacting protein 2 homolog A (Drosophila). The protein encoded by this gene may be involved in axon patterning in the central nervous system. This gene is not highly expressed. Several transcript variants encoding different isoforms have been found for this gene. [provided by RefSeq, Mar 2009] (NCBI Entrez Gene Database, 23181)
Genes: DIP2A, FSTL1

## khk
ketohexokinase (fructokinase). This gene encodes ketohexokinase that catalyzes conversion of fructose to fructose-1-phosphate. The product of this gene is the first enzyme with a specialized pathway that catabolizes dietary fructose. Alternatively spliced transcript variants encoding different isoforms have been identified. [provided by RefSeq, Jul 2008] (NCBI Entrez Gene Database, 3795)
Genes: AKR1B1, KHK, SORD

## praf2
PRA1 domain family, member 2.  (NCBI Entrez Gene Database, 11230)
Genes: ARL6IP5, BCL2, BCL2L1, CCR5, PRAF2

## grhl1
grainyhead-like 1 (Drosophila). This gene encodes a member of the grainyhead family of transcription factors. The encoded protein can exist as a homodimer or can form heterodimers with sister-of-mammalian grainyhead or brother-of-mammalian grainyhead. This protein functions as a transcription factor during development. [provided by RefSeq, Jun 2009] (NCBI Entrez Gene Database, 29841)
Genes: GRHL1, HDAC3, MYCN

## gsdma
gasdermin A.  (NCBI Entrez Gene Database, 284110)
Genes: GSDMA, GSDMB, IL17A, MED24, ORMDL3, PSMD3

## nucb1
nucleobindin 1. This gene encodes a member of a small calcium-binding EF-hand protein family. The encoded protein is thought to have a key role in Golgi calcium homeostasis and Ca(2+)-regulated signal transduction events. [provided by RefSeq, Jun 2010] (NCBI Entrez Gene Database, 4924)
Genes: ATF6, IAPP, NUCB1

## myelocyte
A bone-marrow cell: especially: a motile cell with cytoplasmic granules that gives rise to the blood granulocytes and occurs abnormally in the circulating blood (as in myelogenous leukemia). (BRENDA Tissue and Enzyme Source Ontology, BTO_0000734)
Genes: LTF, MECOM, RUNX1

## neurod
Genes: CRX, NEUROD1, RAX

## dennd4c
DENN/MADD domain containing 4C.  (NCBI Entrez Gene Database, 55667)
Genes: DENND4C, INS, RAB10, SLC2A4

## trisulfide
Genes: NOS3, NOTCH1, SHC1

## epn
Genes: OXTR, REG3A

## esophagealcancer
Tumors or cancer of the ESOPHAGUS. (Experimental Factor Ontology, EFO_0002916)
Genes: ADH1B, ALDH2, TP53

## dihydroceramide
A ceramide consisting of sphinganine in which one of the amino hydrogens is substituted by a fatty acyl group. (Chemical Entities of Biological Interest Ontology, CHEBI_31488)
Genes: CERS5, CLN9, DEGS1

## ngr
Genes: CP, FN1, RTN4, RTN4R, TNFSF13B

## tog
Genes: CKAP5, CLASP1

## imidapril
Genes: CES1, SP1

## sn50
Genes: KPNA1, KPNB1, NFE2L2

## klhl7
kelch-like family member 7. This gene encodes a BTB-Kelch-related protein. The encoded protein may be involved in protein degradation. Mutations in this gene have been associated with retinitis pigmentosa 42. [provided by RefSeq, Feb 2010] (NCBI Entrez Gene Database, 55975)
Genes: CUL3, KLHL7

## zbtb24
zinc finger and BTB domain containing 24. This gene encodes a protein similar to a protein in rodents which is induced by bone morphogenic protein 2 in vitro. [provided by RefSeq, Aug 2011] (NCBI Entrez Gene Database, 9841)
Genes: DNMT3B, ZBTB24

## betacatenintcf7l2
Genes: CTNNB1, TCF7L2

## ku812
Genes: IL33, IL33R

## lyar
Ly1 antibody reactive.  (NCBI Entrez Gene Database, 55646)
Genes: LYAR, MIR34A

## buffalo
Genes: GRK4, IGF1

## erythromelalgia
Genes: SCN4B, SCN9A

## loucy
Genes: NUP214, SET

## ceacam20
Genes: CEACAM1, CEACAM20

## ari
Genes: CYP2D6, DRD2, HTR2A

## betacateninactivated
Genes: CTNNB1, SFRP1

## calumenin
Genes: CALU, CFTR, PLK2, PLK3, RCN1, THBS1

## sep
Genes: CTSL, PRKAA1, SELENOP

